Organism: Mus musculus
Source: MouseCyc, ConsensusPathDB

Genes (2):
Gpt, Gpt2

Pathway: alanine degradation III
